positive regulation of midbrain dopaminergic neuron differentiation
Homo sapiens, Gene Ontology annotations

Any process that activates or increases the frequency, rate or extent of midbrain dopaminergic neuron differentiation.

Identifier: GO:1904958
Synonyms: positive regulation of DA neurogenesis from midbrain floor plate; positive regulation of mDA neuron differentiation; positive regulation of midbrain DA neurogenesis; positive regulation of midbrain dopaminergic neuron production; up regulation of DA neurogenesis from midbrain floor plate; up regulation of mDA neuron differentiation
Parent terms: is a positive regulation of dopaminergic neuron differentiation; is a regulation of midbrain dopaminergic neuron differentiation
Regulates: positively regulates midbrain dopaminergic neuron differentiation
Aspect: biological process
Evidence codes: IEA electronic annotation

Genes annotated directly (1):
- DKK1 (dickkopf Wnt signaling pathway inhibitor 1): involved in, IEA
